Organism: Homo sapiens
Source: ChEA3 tissue library, muscle
Content: genes co-expressed with the factor in samples of this tissue

Co-expressed genes (300):
FP325331.1, NF2, RXFP4, AC127070.1, SLC35E2A, SLC35G6, POMK, PLEC, RP11-293A21.2, RETREG3, RBM15, TMPPE, CDC42EP3P1, NUTM2G, RP11-430C7.2, CC2D1B, VCPIP1, FAM47A, DNM1P47, ERLN, ZSCAN20, RNF103-CHMP3, DCDC2B, RP3-522J7.5, RP11-989E6.11,
PRDX2P1, DBNL, FAM186B, UVSSA, H2BC4, EIF4B, MARCKSL1P1, ZFYVE26, AGO1, HERC2, ZNF407, RNF152P1, AC011530.4, KIAA0513, AC012314.19, CCDC18, FTH1P24, STXBP5, RP11-331F4.4, GOLGA3, TAS1R3, OR55B1P, RP11-428G5.7, RP11-12J10.3, RP11-98J23.1,
RP11-486G15.1, RP5-1041C10.3, NBAS, CEP250, ZNF557, ZNF236, SMU1, SEPTIN1, SPDYE10, PGAM1P11, H2AC20, RP11-452D2.2, INVS, OTUD7B, LETM1, RP11-1023L17.2, AFG2A, RP11-41L14.1, TATDN2P2, ZNF417, SBNO1, FLRT1, RP11-822E23.6, TRPS1, CTD-2522E6.4,
SENP5, TEP1, KRT17P8, MAD1L1, FOXK1, NUTM2B, NUGGC, ENO1P3, AC011406.2, ABT1P1, PRDX2P3, BLACE, RP11-574F21.3, AF121897.4, LENEP, KLHL11, RP11-644F5.12, RPL23AP50, ZHX3, AL049758.2, ACAP1, ZBED6, RP11-214J9.1, ZBTB3, DYNC2H1,
RP11-317B17.4, ZNF805, IFT172, U51561.1, SPATA31G1, ACP4, PLCG2, EEF1DP7, PPP1R26P1, CLPB, MMP7, KRT8P39, TRMT44, ANKMY1, RP11-767L7.2, KRT18P31, BTBD18, RPS20P21, AC007279.2, RP11-506H20.2, RBM17P4, TMX2P1, CHD6, OBSCN, MAP3K4,
ANKRD28, DHX8, EXOSC6, MTCO3P29, RP11-491H9.3, RP11-368J22.2, SH3GL1P2, SH3GL1P1, FNIP1, HMGN1P7, TOR1AIP2, CASTOR2, KDM5A, SLC35F5, CTD-2547E10.3, H1-4, ITIH6, SVIL2P, ZNF623, RO60, PHB1P6, RP11-40B20.1, RP11-680G24.4, LIN7C, TNRC6B,
GIGYF2, AC002366.3, ATM, KIF13B, ZSCAN29, RP11-823P9.3, CD109, AC109631.1, CIMAP1A, ACOX1, RP11-436M15.1, MAP3K5, METTL21AP1, RP11-475E11.2, SEC13P1, NIN, OR6L2P, RP11-201O14.1, ZSCAN25, CUL9, DNAH1, RP11-216M21.1, RIMBP3, SKIC3, GSR,
ATL3, BDP1, RP11-687F6.4, MDN1, OR1L4, RP11-93O14.1, OTULIN, RP11-17E4.1, ZBTB12BP, NOL9, SLC10A1, ZNF646, RP11-63K6.1, MLH3, NBEAL1, H1-2, PKD1L1, ZNF460, LONP2, ARFRP1, ZNF250, RLIM, RP13-672B3.5, ENPP7P12, RNF169,
RP11-504G3.4, PRB4, ZNF451, RP11-174F8.1, RP11-497H16.5, LINC02210, RP11-99A14.1, RP11-532F6.2, PCDH9, RPL23AP36, GGT6, DSEL, UBE2CP1, BNC2, RRP8, AMBRA1, ZNF746, ERCC6L2, MAN1A2, ZC3H4, RP11-1017G21.3, TUT7, KLF4P1, RP11-345I18.1, DYNC1H1,
PLLP, CEP192, AC003989.4, RBSN, NXPE2P1, ZNF500, SLC26A1, TMEM33, RP11-745A24.1, CIMIP7, RP11-209D20.2, NEK4, AC108059.4, RREB1, EGLN3P1, ZNF324, FAM106DP, CSNK1G2P1, BIVM-ERCC5, KLHL36, USP9X, RP11-674I16.1, RP11-956A19.1, ATR, VTI1A,
MTND1P9, RP11-1212A22.7, RUFY3, ATG7, PTPRG, KRT8P44, NRDE2, TLX2, ZMYND19P1, KCTD18, POU5F1P5, KRT18P61, RBPMSLP, ZNF587B, RP11-46A10.6, RP11-162A12.3, ZBTB40, BRD1, AL109923.1, TAF1, SUPT4H1P1, SLC35D1, RP1-317E23.6, RP11-467J12.3, H2BC11,
GDAP2, GCN1, ATP2B1, TRPM7, RP11-295B17.6, DDX11L9, BOD1L1, KATNBL1P3, WIZP1, DPYSL2, TULP4, RP11-289A15.1, UGGT1, PPP6R3, TSC1, FRRS1, INPP5B, RP11-568G11.4, SMARCE1P1, SPDYE5, RNF213, THADA, ARFGEF1, ZNF772, RPL7AP2

Transcription factor: SEBOX (SEBOX homeobox)
